# GDP-Man:Man(2)GlcNAc(2)-PP-Dol alpha-1,6-mannosyltransferase activity

Organism: Canis lupus familiaris
Source: Gene Ontology annotations
Aspect: molecular function
Evidence codes: IEA electronic annotation

Catalysis of the reaction: an alpha-D-Man-(1->3)-beta-D-Man-(1->4)-beta-D-GlcNAc-(1->4)-alpha-D-GlcNAc-diphospho-di-trans,poly-cis-dolichol + GDP-alpha-D-mannose = an alpha-D-Man-(1->3)-[alpha-D-Man-(1->6)]-beta-D-Man-(1->4)-beta-D-GlcNAc-(1->4)-alpha-D-GlcNAc-diphospho-di-trans,poly-cis-dolichol + GDP + H+.

Genes annotated directly (1):
- ALG2 (ALG2 alpha-1,3/1,6-mannosyltransferase): enables, IEA

Identifier: GO:0102704
Parent terms: is a alpha-1,6-mannosyltransferase activity; is a GlcNAc(2)-PP-Dol mannosyltransferase activity
